Organism: Homo sapiens
Source: GTRD 20.06
Method: at least one ChIP-seq meta-cluster of the factor in the promoter, -1000 to +100 bp from the transcription start site

Bound genes (660):
CLCC1, KDM4B, MIR3197, LINC01485, ENSG00000271380, HOXB6, IQGAP2, C6orf52, PSD, GLG1, H1-0, TOB2, ENSG00000267552, ERI2, MYNN, CCDC122, CCDC77, AC091271.1, TGS1, TM7SF3, DISP3, RNU6-166P, SEMA6A, SDAD1P3, INTS12,
MIR3190, ETV2, BRWD1, GANC, CWC25, DMAP1, CBX4, MTARC1, YOD1, EGLN2, CLTC, GIT2, PHKB, FAM120A, LAMP1, AL592431.1, ENSG00000240052, CCDC169, AL449266.1, RBM18, CILK1, PSMC3, XTBD1, PRSS27, REXO4,
ATAD3A, LUZP1, GARS1, ATG13, PTPN13, TMX2-CTNND1, KNSTRN, RPS29, ZMYND15, TGFB1, NBPF11, CSNK1D, WARS2-AS1, RNVU1-14, ENSG00000264538, GSE1, CD160, NOTCH2NLA, PUSL1, ARHGEF2, VPS51, RFX1, ARL15, ENSG00000267321, MRPL39,
MED30, BACE2, FRA10AC1, NAA20, PDE4D-AS1, CXCL16, SORBS1, SH2B3, FAM120B, AC010205.1, BHLHE22-AS1, AP3D1, NDC1, AL078604.2, LOC105369885, ENPP3, CALM2, MEF2C-AS2, INTS14, LRRC8B, FASTK, APOLTP, MRPS15, CEP95, MORF4L1,
CAPS2, GDI2, RCOR1, AL161785.3, LIPA, CCDC127, SRRM2, ACAP3, YTHDF2, CPEB3, RPS6KA2, ARHGEF3, ENSG00000274430, ENSG00000230530, ENSG00000215154, SEPTIN9, AC135457.1, KBTBD11, PDE4A, PDK4, GNA13, EMX2OS, LRP6, RAB33B, CHST11,
KDM5A, SLC39A3, RIGI, ITFG1, ENSG00000283549, LINC03100, TRIP12, HOXB3, FAM187A, SLC35F2, HEXA, ZDHHC5, TRAF6, ZC3H4, RPL28, UCK2, DTL, IZUMO4, KBTBD4, AC124067.1, ISLR2, B4GAT1, MEPCE, FADS2, CRYM,
CHD3, DDB2, ZFAND5, TTC1, TAP2, TRMT2B, NATD1, CDC25C, PI4KA, RPL32P27, SMARCE1, ADPGK, FES, NOL6, ESYT1, B4GAT1-DT, AC022146.2, NBN, HEXIM1, NXN, FLNA, KITLG, EFCAB7, LRRC24, GPS2,
ILF2, MRM3, TAB2, KLHDC9, DCP2, ENSG00000261459, MIR615, PRKAA1, ENSG00000170919, RPS27, CCDC169-SOHLH2, PAMR1, FAM149A, DNAJB12, AC135050.5, CHPT1, AC142472.1, AC022098.4, ENOX1, PYGO2, FAM76A, EFTUD2, TMEM248, BAZ1B, OTULIN,
SFSWAP, GBA1, SMAD7, GLOD4, RHOA, RBSN, TSEN15, ENSG00000205794, TRIM13, UFC1, TSC1, ZNF747-DT, EXOG, KCTD13, RNF185, UBN1, NSL1, SNAP29, FCGRT, SPMIP8, ZNF212, ZNF839, DNAJC3, GRHL3, DCLK1,
DLL1, MTMR8, FBXL15, KCTD21, JPX, TMEM87A, STX4, AGMAT, EXOSC2, ZBTB40, SYMPK, ANKRD13A, LRSAM1, GOLM2, SBNO1, RPL12, H4C8, PTPRO, TSFM, ENSG00000232298, VCAN, RAG1, UBFD1, AL022334.2, ANGPTL6,
DSC3, CALM1, CSNK1E, MRPL32, SLC71A3P, SMG7-AS1, NKAPD1, TRIM26, LOC105373496, KXD1, ANKRD37, FABP5P3, Y_RNA, ABTB1, FRMD7, ENSG00000255568, ENAH, AKIRIN2, OTULIN-DT, CROCCP3, NUCKS1, SLC11A2, DCP1A, KIRREL1, ARL1,
HSD17B1-AS1, CCNL1, PDP1, HPS1, KRT8, PCID2, H4C11, SH2D3C, HSPA4L, MIR3162, EIF3F, NICN1, TTLL13, IRF9, AASS, ENSG00000272896, MIR3613, PRNP, TESC, WEE1, AC025766.1, KLF2-DT, EMX2, GGA1, AL731577.2,
CYP2S1, ENSG00000267001, RBM34, ENSG00000196295, ENSG00000226580, ITFG2, FRMD4B, CUL4A, LASP1, TOR1A, LINC00466, PLEKHG2, DDX5, MED21, NOP16, ENSG00000272081, CNOT1, ENSG00000262879, ENSG00000256646, ZNF3, PIH1D2, ZEB2-AS1, SLFN12, GNB2, TCTA,
PDZD9, MAP3K5, MTFMT, SAMD11, CNKSR3, ENSG00000244573, DRG2, ENSG00000174840, SPATS2L, FCHO2, XXYLT1, RBBP5, LINC01132, GARNL3, TLL1, GGCTP1, SPTY2D1, ANKRD10, RTN2, PSMG2, NDUFS3, SRRM2-AS1, SNX25P1, ZNF92, APP,
AC079305.1, TMEM141, MOB3A, AC239799.1, BPNT1, SMARCD2, FAM133B, CDC34, KMT2D, SGSM1, ARID1A, FBXO36, UBE3D, AL162713.1, HARBI1, DDX55, ZNF518B, TMEM68, ZNF629, AGPAT3, MIR3928, KDM1A, ENSG00000280426, AC092944.1, TRIM15,
RABGAP1, WDR11-DT, WEE2-AS1, ESF1, AGBL5, EGR3, WDFY3, SMG7, LURAP1L-AS1, USP35, ENSG00000261332, AJ003147.2, ZEB2, SDC4, ZNF607, PPIL4, NLE1, LOC127814295, Metazoa_SRP, NDUFAF1, UBQLN2, SAV1, ASH2L, SLC25A51, C3orf52,
TRIM59, NCAM1-AS2, SCN4B, DLEU2, EIF2D, EBF3, ENSG00000228285, BOLA3, RNF40, MED19, PAFAH2, GADD45B, ARHGEF2-AS2, CFAP221, FOXA3, CPEB4, WNT10B, FANCD2, ZMYM4, GUSBP1, NRN1, INTS7, TFPT, ENSG00000260729, SPAG7,
GPAT3, SOCS2, DPP9, CEP76, RN7SL1, HEXA-AS1, AC110285.6, AURKAIP1, EVA1C, DPH7, WNT8A, HOXB9, CCNI, RGS5, SIN3B, ENSG00000228350, AL139099.4, KIAA0825, ANKRD17-DT, CDIP1, NPAS3, MNT, TPT1, RPS15, NUF2,
EXTL3, AC103925.1, HMGA1, MTF2, SBF2, ZSCAN16-AS1, SAE1, GINS4, CELSR3, NCKAP1L, ZC3H10, NKIRAS1, ENSG00000154874, PRICKLE1, NFKB1, DNAAF19, CFAP119, ADAP2, R3HCC1, PLA2G15, TATDN3, C1orf87, DUS1L, ENSG00000231170, ZCWPW1,
ENSG00000258285, SH3PXD2B, ENSG00000231770, MIR759, FAM117B, GALNTL5, FAM120AOS, CDCA2, GMFB, PRKAR2A-AS1, SYCE1L, CSNK2A2, TEFM, NCAM1, NBPF14, RNF24, WDR11, COQ3, ZC3H6, RAB39A, ENSG00000280331, ENSG00000245910, AURKB, ZBTB45, ADA,
ADO, METTL13, SGMS1, GRN, ENSG00000276784, RCAN1, ACER3, USP47, ANKRD54, EARS2, PMM1, CDK4, RND1, TLE6, PDE4D, WLS, TIGAR, ADPRS, PPM1N, ZNF747, MARCHF5, AC092119.3, LINC01012, FAM131B-AS2, RFC1,
ITGB3BP, ENSG00000265883, HNRNPMP2, RP2, RPL23AP79, RTN3, REXO5, WDFY3-AS2, LINC02609, SREK1, SEC22A, CIDECP1, ENSG00000220804, QKI, ZYX, Z82244.2, SYVN1, RRN3P1, MARK1, SLC24A1, GFOD2, FGD5-AS1, RPS20P17, TMX2, COPS3,
LUC7L, COMTD1, MBTD1, LINC01235, AC004771.4, TMOD1, MED15, KAT8, HEBP2, CBLL1, ASS1P5, Z98941.1, ARMC8, TOP3B, AC073508.3, SSBP2, TP73, AGBL5-AS1, AL049597.2, MFSD11, AL137060.3, RPL27, PAK1IP1, SENP2, MIDEAS,
TRMT1, TIMELESS, PAPOLA, FBXL17, ENSG00000258325, MAML3, SACM1L, MRRF, PSMA2, SPEF2, RANBP9, USP30, ARHGAP24, RPL15, NEURL1B, ENSG00000283189, MIR194-1, ENSG00000223495, ITFG2-AS1, INO80, DCAF5, STN1, GAS2L3, BCL11B, ANGEL1,
PDIA4, LRP2BP, DRC2, GSTCD, PTPA, AC113398.2, BRPF1, TNFRSF12A, GABBR1, MTO1, SSBP1, ATF7IP, HAPLN2, ENSG00000120709, BRF2, BOLA3-DT, ELP3, SRSF2, N4BP2, RFTN1, WARS2, ENSG00000273269, MED23, AC245014.3, WDR24,
ANKRD17, KCTD9, PITPNA, AL358933.1, NDUFAF5, KLHDC8B, UMAD1, CAPN9-AS1, SS18, PRDX2, RPA3, DNAJC3-DT, PRPF31, GPN2, PRKAR1A, AL391262.1, NR2C2, QSER1, SNHG7, TBPL1, SRPK2, MAP3K7, GFI1B, RPL36, TM9SF1,
TMEM86A, SNRNP70, ENSG00000250264, CACYBP, GLYR1, ZBTB24, ENSG00000254929, NFE2L2, MIR548AW, ENSG00000247735

Factor: ZNF213 (zinc finger protein 213)
